Relations of Homo sapiens ZNHIT2 in curated interaction databases, through Pathway Commons

ZNHIT2 interacts with AAR2 (IntAct/BioGRID) [PMID 26186194, 28514442, 28515276, 28561026, 33961781]; ARMC5 (BioGRID) [PMID 33961781]; BBS7 (BioGRID) [PMID 33961781]; BCAT1 (BioGRID) [PMID 26186194]; C9orf78 (BioGRID) [PMID 35271311]; CBLC (IntAct/BioGRID) [PMID 28514442, 33961781]; CD2BP2 (IntAct/BioGRID) [PMID 28514442, 28561026, 32296183]; CDH5 (IntAct/BioGRID) [PMID 28514442, 33961781]; CIB4 (BioGRID) [PMID 26186194]; CKAP5 (BioGRID) [PMID 26344197]; CLNS1A (BioGRID) [PMID 35271311]; CST4 (BioGRID) [PMID 24981860]; CUL3 (BioGRID) [PMID 35563538]; CWC22 (BioGRID) [PMID 28561026]; DCAF8 (BioGRID) [PMID 28561026]; DDX23 (BioGRID) [PMID 28561026]; DEF8 (IntAct/BioGRID) [PMID 28514442]; DHFR (BioGRID) [PMID 33961781]; DHX38 (BioGRID) [PMID 28561026]; DKC1 (BioGRID) [PMID 28561026]; DNAAF10 (BioGRID) [PMID 28561026]; DNAI2 (BioGRID) [PMID 33961781]; DNAJC11 (IntAct/BioGRID) [PMID 28514442]; DNAJC17 (BioGRID) [PMID 33957083]; DUSP16 (BioGRID) [PMID 33961781].
ZNHIT2 interacts with EAPP (BioGRID) [PMID 28561026, 33961781]; ECD (IntAct/BioGRID) [PMID 28514442, 28561026, 33961781]; EFTUD2 (BioGRID) [PMID 28515276, 28561026, 33961781]; EIF2D (BioGRID) [PMID 26344197]; ELAC2 (BioGRID) [PMID 26344197]; FBXO3 (BioGRID) [PMID 28561026]; GAN (BioGRID) [PMID 26460568]; GPR156 (IntAct/BioGRID) [PMID 28514442, 33961781]; HSCB (IntAct/BioGRID) [PMID 28380382]; IGLL5 (BioGRID) [PMID 24981860]; INSYN1 (BioGRID) [PMID 33961781]; JAKMIP1 (IntAct/BioGRID) [PMID 32296183]; KIAA1143 (IntAct/BioGRID) [PMID 28514442, 33961781]; KRT2 (BioGRID) [PMID 33961781]; KRTAP22-1 (BioGRID) [PMID 32296183]; LMBR1L (BioGRID) [PMID 31073040]; LONRF1 (IntAct/BioGRID) [PMID 32296183]; MYZAP (BioGRID) [PMID 28561026]; NCDN (BioGRID) [PMID 28561026]; OGT (BioGRID) [PMID 32994395]; PFDN2 (BioGRID) [PMID 28561026]; PIH1D1 (BioGRID) [PMID 28561026]; PKD1L2 (BioGRID) [PMID 33961781]; PLEKHA4 (BioGRID) [PMID 31091453]; POLDIP2 (BioGRID) [PMID 28561026].
ZNHIT2 interacts with POLR2A (BioGRID) [PMID 28561026]; POLR2B (BioGRID) [PMID 28561026]; POLR2C (BioGRID) [PMID 28561026]; POLR2M (BioGRID) [PMID 28561026]; POLR3A (BioGRID) [PMID 28561026]; PRKN (BioGRID) [PMID 35256949]; PRPF19 (BioGRID) [PMID 28561026]; PRPF6 (BioGRID) [PMID 28561026]; PRPF8 (BioGRID) [PMID 28515276, 28561026]; PTGES3 (BioGRID) [PMID 33961781]; RAPGEF5 (IntAct/BioGRID) [PMID 28514442, 33961781]; RPAP2 (BioGRID) [PMID 28561026]; RPAP3 (IntAct/BioGRID) [PMID 25036637, 28561026]; RUVBL1 (IntAct/BioGRID) [PMID 28514442, 28515276, 28561026, 32296183, 33961781]; RUVBL2 (IntAct/BioGRID) [PMID 17643375, 28514442, 28561026, 33961781, 35271311]; S100P (BioGRID) [PMID 33961781]; SART1 (BioGRID) [PMID 28561026]; SART3 (BioGRID) [PMID 28561026]; SHQ1 (BioGRID) [PMID 28561026]; SKAP1 (IntAct/BioGRID) [PMID 26186194, 28514442, 33961781]; SLC25A18 (BioGRID) [PMID 33961781]; SMYD4 (BioGRID) [PMID 33961781]; SNRNP200 (BioGRID) [PMID 28561026]; SNRNP40 (IntAct/BioGRID) [PMID 26186194, 28514442, 28561026, 33961781]; TANGO6 (BioGRID) [PMID 28561026].
ZNHIT2 interacts with TCOF1 (BioGRID) [PMID 28561026]; TFDP3 (IntAct/BioGRID) [PMID 26186194, 28514442, 33961781]; TSSC4 (IntAct/BioGRID) [PMID 26186194, 28514442, 28561026, 33961781]; TTC27 (BioGRID) [PMID 33961781]; TTI1 (BioGRID) [PMID 28561026]; TTLL3 (BioGRID) [PMID 26186194]; TULP2 (IntAct/BioGRID) [PMID 28514442, 33961781]; TXNDC5 (BioGRID) [PMID 22939629]; UBR4 (BioGRID) [PMID 28561026]; UBXN6 (BioGRID) [PMID 33961781]; URI1 (BioGRID) [PMID 28561026]; USP39 (BioGRID) [PMID 28561026]; USP9X (BioGRID) [PMID 28561026]; VPS29 (BioGRID) [PMID 22939629]; VPS36 (BioGRID) [PMID 22939629]; WDCP (BioGRID) [PMID 28561026]; XPO1 (BioGRID) [PMID 26673895]; ZG16B (BioGRID) [PMID 24981860].